Organism: Homo sapiens
Source: Harmonizome dataset DISEASES Text-mining Gene-Disease Association Evidence Scores 2025 (part 1 of 2)
Set type: disease
Association: gene-disease associations from automated text-mining of biomedical literature
Measurement: association by text-mining

Genes (5372):
MGMT, IDH1, EGFR, TP53, AKT1, IDH2, PTEN, PIK3CA, PIK3CG, PIK3CB, PIK3CD, PROM1, MTOR, MYC, EGF, STAT3, CD274, SOX2, HIF1A, ERBB2, CTNNB1, CD8A, TGFB1, CD44, TERT,
NES, ATRX, GAPDH, CASP3, BCL2, CDKN2A, FGF2, PDGFRA, ACTB, CCND1, BRAF, CD4, CTLA4, OLIG2, ANXA5, IL13RA2, IFNG, MMP9, GFAP, CDH1, SRC, H3-3B, KRAS, NF1, CDK4,
MDM2, NANOG, MMP2, KDR, IL6, EZH2, MET, PARP1, CXCR4, TNF, SNAI1, POU5F1, FN1, H3C12, MAPK3, BIRC5, PDCD1, PXDN, PXDNL, CDH2, SHH, BCL2L1, CXCL12, BAX, PDGFRB,
ZEB1, IL2, H3C13, H3-5, MYCN, H3-4, PIK3C3, NOTCH1, NFKB1, ATM, CCK, ALB, IL10, JUN, HAVCR2, CDK6, METTL3, FOXM1, IDO1, ABCG2, CSF2, H3-3A, SNAI2, PECAM1, EPHA2,
GSK3B, ALKBH5, BMI1, CXCL8, IL1B, ESR1, HSP90AA1, CASP9, COMMD3-BMI1, HSP90AB1, CCL2, GLI1, IGF1R, EPAS1, CASP8, CSF1R, CDKN1A, FLT1, LAG3, CDK2, MCL1, HDAC9, CD24, BRCA1, CYCS,
CDK1, PTK2, PKM, CD276, KIT, COX8A, CD47, CHEK1, RPS6KB1, NTRK1, CD28, E2F1, TNFRSF9, BECN1, RHOA, PRKDC, CD86, CD34, SLC2A1, FGFR1, PTPRC, CD80, KLRK1, EPCAM, KLF4,
FOXP3, HGF, ABCB1, FASLG, ITGAM, DNMT1, CD19, STAT1, CA9, PLK1, CCNB1, ALK, METTL14, LDHA, ABL1, CSF1, PCNA, IL4, ERBB3, AXL, TACC3, ALDH1A1, FGF4, CHI3L1, JAK2,
HSPA4, FGF5, TWIST1, FGF3, TCHP, GZMB, FGF9, TFRC, FOXO3, FGF10, BCL2L11, FGF17, FGF20, FTO, FGF6, FGF18, FGF16, FGF8, FGF7, FGF22, PDCD1LG2, YTHDF2, IL15, MSI1, CD63,
CDC42, TIGIT, EIF2AK3, CD163, XIAP, PDGFB, FOLH1, CCL5, MMUT, CD247, SMAD2, FGFR3, NRAS, PTPRZ1, MMP14, YAP1, NT5E, CCNL2, TNFRSF10B, DICER1, CHEK2, IGF1, PDCD4, ATG5, MDM4,
TEK, ARG1, MAP2K1, IL13, CDKN2B, ITGB1, FGF13, CD40, PTGS2, CD9, CXCL10, CDKN1B, PRF1, AGO2, FOXO1, HRAS, CD68, FBXW7, CCNA2, RELA, YTHDF1, IFNB1, THBS1, WTAP, PIK3R1,
FUT4, ZEB2, BRD4, PTCH1, HDAC1, SIRT1, AR, INS, EP300, WEE1, TK2, ICAM1, RAD51, SMAD4, CCR2, MRC1, TGFB2, GLI2, MSH6, ELAVL1, ALKBH1, DNMT3A, CREB1, ERBB4, TNFSF10,
FLT3, NRP1, SDHC, H2AX, SIRPA, HSPA5, PTPN11, IFNA1, HK2, STAT5B, AURKA, CDH17, L1CAM, EIF4EBP1, VEGFC, KDM1A, CDH5, YTHDC1, ITGA6, CD81, PLAU, SMAD3, CAV1, BRCA2, TNFRSF4,
NFKBIA, HNRNPC, LOX, FOS, TLR4, AKT3, STAT5A, HNRNPA2B1, IGFBP2, MAP1LC3B, IGF2, TGFA, SMO, MUC1, JAG1, HNF4A, CXCR2, PVR, STK11, NCAM1, DDX53, MLH1, DROSHA, PXN, CSPG4,
SPP1, ATG7, FCGR3A, DAXX, CTSB, IL1A, TGFBR2, FUBP1, CALR, EIF4E, KIAA1549, FGFR2, PRMT5, ENTPD1, IDO2, THY1, AKT2, SRSF1, CCNA1, MAPK1, ULK1, TET2, VTN, CXCL1, PDGFA,
MSLN, RET, NOTCH2, SOX4, SOX9, CCND2, CFLAR, SLC16A3, SLC2A3, PPARG, PLAUR, MSH2, ANGPT2, TP53BP1, MYB, HMGA2, FLT4, DIABLO, CXCL9, GPX4, SLC7A11, NF2, FCGR3B, EGR1, DNMT3B,
H3C2, BNIP3, GLS, PMAIP1, YTHDF3, CD70, TSC2, SQSTM1, AIF1, DNAH8, GRB2, TIMP1, RICTOR, VIRMA, ROS1, ANXA8, IGF2BP3, ENG, CASP7, PGR, IGF2BP1, FUS, AURKB, TGFBR1, FAS,
PMEL, NFE2L2, ASCL1, LGR5, ABCC1, GLS2, SLC16A4, IGF2BP2, YBX1, PGF, JAK1, VCL, RBM15, GJA1, ANXA2, CD33, DLL4, MAPK8, TSG101, WNT5A, TJP1, SMARCB1, RB1, HDAC6, VIM,
CCNE1, ARNT, HMGB1, TOP2A, FABP7, POSTN, SLC1A5, APAF1, BCL2L12, EPHA3, LAMP1, BMP4, H3C3, RAF1, CXCR1, CCR7, CTSS, VCAM1, SUZ12, FOLR1, PMS2, SMARCA4, WT1, PTN, PRKCA,
YTHDC2, BDNF, CCR5, IL18, STAT6, ACLY, NOTCH3, TET1, BCAN, PDK1, DGCR8, POU3F2, NUCLEOLIN, ZC3H13, CCN2, IL7, NPM1, H2BC21, RPTOR, TNFRSF1A, SHPRH, S100A4, CTAG1B, FYN, FASN,
KAT2B, TLR3, GLB1, TIMP3, SP1, IL17A, SETD2, ADAM10, PDPN, YY1, MELK, COL18A1, SKP2, CALM3, HLA-A, LIN28A, XRCC6, TNFRSF10A, PGK1, HSPB1, TMC6, LGALS9, CX3CR1, EIF2AK2, CD226,
HDAC2, NTRK2, CGAS, BCAT1, IKBKB, PTBP1, CDC20, CXCL11, CD27, BSG, ITGAX, RUNX1, CDKN3, CDC25A, ANGPT1, CEACAM5, SALL2, KEAP1, CFL1, RBFOX3, NGF, ROCK1, FADD, ICOS, LEF1,
RASA1, ADAR, EPHA1, MMP1, POTEF, CLDN5, APP, ILK, SUFU, ERVW-1, PRKACB, CD38, LRP1, ALDH1A3, FOLR2, ID1, PHGDH, CEP70, TLR9, MTAP, TNFSF9, EIF5B, AXIN1, SCARB1, ARG2,
HSPB3, CCL3, SOX10, CD40LG, CD74, CSF3, CALML5, SPHK1, ENO1, RELB, CTCF, CALML3, NCR3, CALML6, CALML4, HBEGF, SHC1, TLR7, ARID1A, IRF1, H2AC18, HMOX1, CCL4, GLI3, ITGA5,
CCL22, ETS1, MMP7, WNT3A, CXCR3, PRKACA, PTGDR, NGFR, CDC25C, SDC1, APEX1, SERPINE1, PLG, H2AC20, ANXA1, PRKACG, TXN, EFNA1, NCR1, HSPB2, DLL3, APOE, INSR, SLCO6A1, BCR,
SOCS3, XRCC5, LATS1, ADAM17, PIWIL1, ERVFRD-1, ERV3-1, NTRK3, E2F3, ATG12, CFL2, ADAM19, EPHB2, PIWIL4, LCK, LGALS3, KLRC1, EMP3, HDAC3, TLR2, SYP, RECK, ALCAM, PLEK2, DKK1,
TYMS, VEGFB, ERN1, PAX6, FH, HEY1, RARA, CD69, SRSF3, IGFBP3, TCF4, BIRC2, WNT1, MMP3, EIF2S1, GAS6, EWSR1, B2M, CD36, BTRC, GATA3, NUMBL, RPS6KB2, CD22, TNFRSF18,
RIPK1, MAGEA3, GADD45A, KLK3, KDM6A, ITGAV, HOXA9, GPC1, XPO5, SLC3A2, TACC1, TDO2, MICB, SREBF1, H3C6, USP7, TCF12, SCARB2, PLEK, E2F2, FOSL1, SDHB, RPS6KA1, CDK5, RPS6,
TYRO3, POLE, KAT2A, STUB1, BCAR1, PFKFB3, EZR, SLC7A5, NUMB, MYD88, S100B, H4C6, PTK2B, RHEB, TUBB3, HNRNPA1, ITGB3, CASP1, RAD50, PPARGC1A, EFNB2, SLC16A1, XBP1, OLIG1, RAB27A,
GDNF, EHMT2, HLA-E, CCN1, IL4R, VEGFD, METTL16, RHOC, KITLG, MIF, BIRC3, CXCL2, REL, ADORA2A, HSPA8, CHUK, FGF1, MSR1, ATR, IRS1, MERTK, NUDT21, CDKN2C, CEBPB, TIMP2,
IZUMO1R, RRM2, FOLR3, AHR, BCL2L2, CTTN, MTDH, QKI, TRAF6, GPC3, RBPJ, VTCN1, SPARC, CCND3, LIF, MSN, CEBPA, ATF3, CXCL5, HOXD10, KDM6B, GLUL, SMAD7, SELL, AREG,
EML4, DNTT, ATF6, CDK9, AXIN2, AKT1S1, TYR, XRCC1, MITF, DDIT4, KLRD1, BTLA, IL3, GZMA, MYH14, JAG2, BBC3, TSPO, PFKM, MAPK14, ITK, SEC61G, H4C7, KCNN4, NOTCH4,
IRF3, CLIC1, TIGAR, TBP, TUG1, EGLN1, TLN1, NDRG1, OCLN, CREBBP, RABIF, MAGEA1, VWF, RASSF1, CX3CL1, TNFRSF14, IL13RA1, NCR2, FLT3LG, PDGFC, VHL, PHLDB1, ABCB5, KIF11, SDCBP,
BTK, NECTIN2, HDGF, PLCG1, CBL, BUB1B, LYN, USP15, TNFSF4, RHOB, ULBP1, SOCS1, ACSL4, LATS2, TMEM119, VDAC1, RUNX2, SEMA3A, FTH1, ACSS2, FOXA1, AGAP2, ACVR1, RBM15B, LTF,
BUB1, ATF4, XRCC4, KDM5B, PSCA, SRY, ID4, ADARB2, MUC16, NEDD9, EPO, CTRL, CDK7, MDK, CXCL13, HLA-G, SNCA, NECTIN1, HCLS1, EREG, CUL3, RAB5A, CCL21, CCL20, KDM5A,
HPRT1, ABCA1, PRMT1, CISH, RPS6KA3, RUNX3, LGALS9C, LGALS9B, SIRT2, TNFRSF12A, TBK1, HMMR, CXCL16, PPM1D, HNRNPK, TET3, CD96, ADGRB1, DLL1, HNRNPDL, ANPEP, ATG4B, NAMPT, PTPRD, ZUP1,
STAG2, GDF15, EIF4A3, PI3, RDX, EPHB4, IL6R, ULBP2, TFEB, PDPK1, FAT1, LMNA, RBMX, MAF, LIN28B, ITGAE, HSPA1B, XPO1, FGFR4, TTN, COL1A1, SOCS2, CTSD, ITGA4, DDIT3,
MAP3K5, MKI67, ASPM, ENO2, BNIP3L, TLN2, HSP90B1, MSI2, CANX, KMT2A, FURIN, ARF6, ENPP2, CD46, PRKN, ATF5, KMT2C, TBL1X, ATG13, WIF1, HDAC4, STMN1, PAX3, BRD2, CCR1,
F3, USP28, NEDD4, MAP1LC3A, ASB2, SOD2, CCL19, GOLPH3, KDM4A, NLGN3, MMP13, DAPK1, PPARA, PHLPP1, KLF5, TOP1, FZD7, CD82, BMP2, RB1CC1, ITGB8, LMNB1, STEAP3, HMGCR, PSMD5,
DVL1, ITGA2, GPX3, NOX4, FOXG1, CUL1, SPI1, EFNA2, GPX2, USP9X, BCL6, SIRT3, KAT5, SYK, CDKN1C, FCGR1A, TRPV2, SGK1, EEF2, VCAN, MAP1A, PINK1, NQO1, SIRT6, MCAM,
IHH, OSMR, TGFB3, TBX21, DES, ACKR3, TGFBI, SDC4, FANCD2, SEPTIN14, H1-0, LIG4, CRK, EIF4G1, SLC1A3, BMX, UPRT, ABCC3, ATG3, ESR2, DUSP6, NDRG2, DDX3X, KDM4C, LRP6,
IL11, NEK2, GSK3A, BACE1, SUV39H1, OSM, RTN4R, CCL18, PFKP, SOX11, GPX7, TTK, TYROBP, ELN, TRIM28, SLC5A5, PTPN1, NLRP3, MLST8, EFNA5, DHFR, GLIPR1, NOG, TERF1, DYRK1A,
GPX8, ITGB4, ERCC1, MYBL1, PCSK9, IL24, CCNE2, FSCN1, SFRP1, TRIM24, FKBP1A, MLLT3, SUMO1, SELE, FLNA, LIMK1, GNAQ, PIK3R3, NRG1, SESN2, JAK3, ATG14, EPHA4, TCF7, ALKBH3,
GSR, SKP1, WNT2, HIF3A, TMSB15A, NCOR1, CCL17, PIAS3, PDIA3, RCOR1, MAGED4B, TRAT1, RIPK3, ADGRL4, MXI1, ROBO1, NCOA4, DOCK1, CSNK2A2, EIF4A1, PAK4, VSIR, DRD2, KLF6, GPX6,
PDK2, STIM1, TRPM7, SLC9A1, NSUN2, NCOR2, CENPA, GABARAPL1, PBK, MPG, SREBF2, ITGA3, MAP2K4, GPX5, TIE1, IL7R, STAT2, TEAD1, CYLD, RAB11A, IL3RA, CHKA, HCST, IFNA2, EIF2AK4,
SLC1A2, CDC25B, SPHK2, IL15RA, GPNMB, GLUD1, AFP, MAP3K1, P4HB, E2F7, TP73, MAGED4, TNFRSF17, S1PR1, EOMES, IGFBP5, MYCL, RPS6KA2, CADM1, FOXO4, DDR1, H6PD, MC3R, CD109, ITPR1,
SOS1, DNM1L, LRP1B, ITPR3, TRADD, CD151, HES5, SETDB1, NOS2, GSTP1, G6PD, IRF4, BAG3, CD3E, PC, SST, ETS2, SELP, SOD1, LRIG1, IL2RA, MPPE1, SMPD3, TPM3, PFKFB4,
MAPK9, PIK3R2, CCL8, DOT1L, GOPC, KCNA3, MAPT, ZAP70, CASP2, CCL7, KNG1, LIFR, ATP7A, CBLL1, WDR5, DGKA, MAPKAP1, ROCK2, ARRB1, YWHAZ, DRAM1, MYBL2, SMARCA5, GABARAPL2, NNMT,
EIF4G2, GSC2, UHRF1, TRDMT1, NRP2, NFKB2, MLKL, PSAT1, EXO1, MAPK7, PIK3C2B, MST1R, MAP1B, NUPR1, TK1, CPT1A, MN1, DHX9, ITCH, FCGR2B, ORAI1, TLR8, BRD3, PTS, SDHA,
ACSS1, ADAM12, RAB27B, HNRNPD, MECP2, ITGB2, LOC102723996, SEMA3B, CD3D, CA12, EED, GABPA, CD200, E2F4, HOXA10, RAD52, NSD2, NUSAP1, NFIA, OLFML3, MTHFD2, SHMT2, TRPV1, BCL2A1, EIF4A2,
ILF3, ARRB2, NR3C1, TREM2, CDC6, DCX, PODXL, BTG2, SIGLEC15, GRP, RAC1, TNFRSF8, FOXC2, IKBKG, UBE2C, DUSP1, PDGFD, GRIA2, ICOSLG, THBS2, FTL, SCD, EFNA3, ADGRE2, CYP3A4,
MAML1, CTNND1, NEUROD1, GPT, IL34, ETV6, EDN1, RAD21, LILRB2, DCK, CD244, ZNF609, RTEL1, COL1A2, GRPR, LGALS4, CLU, CXCL14, DHODH, BAK1, CLCN3, RBBP8, CPEB1, FOSL2, LRP5,
PNMA3, IFNAR1, PBRM1, ITGB5, DKK3, ISG15, CCR8, AIM2, STIP1, MAT2A, POLD1, DCN, HOXA7, COPS5, TFPI2, IQGAP1, EEF1A1, HLA-C, ASPG, IL2RG, RBX1, IRF5, TRPC1, SPOP, HTT,
IRF7, UVRAG, PLAGL2, ALKBH2, TAC1, GNA12, P4HA1, GATA6, WWOX, KLF2, RTL10, HNRNPH1, SRSF2, IRF8, SOAT1, HDAC11, ULBP3, ING4, EFNB3, ITGA7, ASS1, ADGRG1, SYT1, IFNA17, HCK,
IGFBP7, BANF1, EGLN2, CASP4, HLA-DRA, NFATC2, LOXL2, CCNB2, HDAC8, BMP7, DEPTOR, USP5, CD83, ETV1, ADGRE5, TRIM3, ASNS, CLDN7, NFIB, HNRNPL, REST, NONO, EGLN3, CTSL, WNT7A,
LPAR1, STEAP1, KDM5C, PTTG1, HSPA9, RALA, NR4A1, ANG, IL33, FABP5, CLDN1, TMPRSS2, DCT, RPL5, CXCL3, SSTR2, SLIT3, IKBKE, COL3A1, MRPS7, CBX7, PRKCB, EFNB1, CYBB, ANXA7,
KLRC2, CSNK1A1, FPR1, PABPC1, KDM4B, FMR1, EZHIP, KDM2B, CXCR6, CHIA, ANGPTL4, ECT2, IL1R1, SMAD5, AGT, PHLPP2, FEN1, TWIST2, TNFSF12, PHC3, BRDT, POU3F3, PNMA2, ADA, FBP1,
TYK2, TP53INP1, TNFAIP3, MVP, TXNRD1, SLC2A4, FOXP1, LILRB1, ABCC5, SATB1, USP4, CCDC6, PTK7, DNAJB1, COL4A1, RBBP4, CNP, CD248, CYP19A1, PAK1, RAB35, SPRY2, LAMP2, SLC34A2, CD48,
PDCD6IP, NTN1, TPM1, E2F5, F11R, RACK1, LGMN, LDLR, MAP1S, CEBPD, KMT2D, E2F6, FCGR2A, TDG, NTSR1, SMURF1, MARCKS, LEP, MACC1, ADGRA2, ULK2, BIRC7, PALB2, FZD6, USP1,
MAPK11, LZTR1, PPARD, IL5, HEY2, HLA-B, AEBP1, TRPM8, CPSF6, EEF2K, CARM1, MFGE8, LRIG3, CENPF, HOXA5, PRDM1, CHD4, UBE2S, CAVIN1, PDK4, ETV4, TIAM1, SMARCA2, SLC12A5, LRRC4,
USP22, NR2E1, IFIH1, SMURF2, TNFSF14, HUWE1, FOXC1, SALL4, KRT19, SLIT2, RAD17, TRIB3, TKTL1, P2RY12, HSPG2, PRDX1, IRAK1, SEMA3C, GATA4, HIPK2, MYOD1, TNKS, CTBP1, KIF14, XCL1,
USP8, CTCFL, WASL, NEDD8, DMBT1, NOS3, TRPC6, FOXA2, MMP12, EFEMP1, NEFL, RAC2, LYVE1, MAP2, TGM2, NFE2, BCL3, PPIG, DVL2, KHDRBS1, TACSTD2, AMBRA1, WNT7B, DHFR2, ATG16L1,
CASP6, PARP2, CDA, SFPQ, FOSB, WWTR1, IRS2, GABRA1, IFNA8, PRKCI, METTL4, SFRP2, IFNA4, IFNA13, SETD7, GSN, ESS2, MX1, TNFSF11, MSH3, NFATC1, LGALS1, CD1D, PRKCZ, PRMT6,
COX4I1, KIF20A, ODC1, MBP, ADAM9, CCDC88A, VAV3, MAP4K4, FLOT1, IFNA14, MKNK1, PTGER4, MAPKAPK2, PTPRM, SOX6, TXNIP, RNH1, RRM1, HGFAC, TTC4, GATA2, TEAD4, APC, MMP16, AMOT,
ALDOA, AGER, RCC1, NFIC, EIF3B, GUSB, PEA15, VAV1, IGFBP1, CD2, ARAF, NAPRT, VOPP1, RSPO1, SEMA6A, SMC3, GABBR1, IFNA21, TFAM, ZNF44, IFNA7, PSMA7, ZNF763, IFNA6, LUM,
KHSRP, TCF7L2, IFNA5, ESM1, DDX5, MAVS, ZNF501, IFNA16, B3GAT1, FRS2, SIRT7, ZNF436, MDC1, LAIR1, S100A10, NSD1, JMJD6, MCM7, CD209, ZYX, ACACA, RND3, SETD1A, GPR55, SOX1,
IFNA10, LOC112694756, PSMB8, TUSC3, P4HA2, METTL1, BATF3, SCRIB, TP63, MAML3, MAPK13, DNAJB7, HAS2, RPL11, NCR3LG1, UBE2I, PARK7, TWSG1, RRAS, PGD, TCEAL7, ID3, DLK1, CDH11, ZNF629,
AGRN, KDELR2, PCBP2, CCN4, RNF2, NDC80, CAMKK2, G3BP1, NSUN5, CD8B, BCAT2, PLK4, PGAM1, DDR2, CD1C, SPOCK1, BIK, P2RX7, MAPK12, FZD1, SND1, H2BC12, CLEC1B, ZNF569, CDK12,
CDK8, NCOA3, FECH, COL5A1, KIF23, PML, LAMC1, TACR1, VSIG4, SERPINB5, NEUROG2, NKX2-2, POLR2A, GSDMD, EPHA7, MAML2, PF4, XPR1, TPX2, ALYREF, NID1, FZD4, USP13, KAT6A, IGF2R,
U2AF2, SIN3A, CSK, IFNGR1, MFN2, PTPN2, H2AZ1, PIK3R4, PROS1, PLOD2, SAV1, DUSP12, SMPD1, RORA, MAP3K7, PLK2, EFNA4, GNLY, CCNG2, SMPD2, FGL2, ARHGDIA, PRKCD, SLC12A2, NOP2,
LOC102723407, VPS4A, MTHFD1, NECTIN4, FXR1, DLG4, GPI, PTPRB, JARID2, USP11, AGO1, BARD1, PFKFB2, MEIS1, TYRP1, SLFN11, CENPE, L2HGDH, AIMP1, HSPA1A, TCF3, MAP2K3, CCL1, ATG10, MGLL,
CD200R1, SYNE1, CD160, GAP43, JUND, DUSP5, TNKS2, ASAH1, RHD, PATZ1, ADARB1, UBXN1, GOT2, SCIN, PAEP, SUMO2, GSDME, WRN, SIX1, LAMTOR5, VASP, WDR77, ZNF217, SHMT1, TAL1,
ALDH7A1, GATA1, KRT18, OTX2, STC1, ELF3, SRRT, DHH, E2F8, PEBP1, IMPDH2, SRF, EEA1, FRZB, EDNRB, CCRL2, CEACAM1, ANTXR1, ID2, KLRB1, ALDH1L1, ERRFI1, METTL5, HJURP, HES1,
HK1, CXCR5, TFAP2A, PLP1, FABP4, SELPLG, PRKG1, MMP11, TOX, HIPK3, FDPS, SIGLEC1, CHI3L2, SMAD6, CLEC2D, DYRK2, NR2F2, TRPV4, CHAC1, MEF2C, KDM3A, HIF1AN, FZD9, UCHL1, PSEN1,
ARF1, PDHA1, IL32, CYP1B1, PJA2, FAP, KDM2A, YEATS4, PPBP, PPP1R15A, PLD2, SOX17, C1QTNF8, NFIX, CD55, DFFB, SLAMF1, EEF1A2, TARDBP, KMT5A, KIF4A, MAP3K2, PAX7, CD99, THBD,
IL22, CRY2, BGN, PSPH, TH, KLF9, SOS2, CMTM6, SQLE, EPHB3, SLC16A7, CLOCK, USP14, PRRX1, SOX21, HNMT, AIFM2, TAPBP, GBP1, DLX2, S100A11, CA4, SIRT4, PSMB9, KLRG1,
BTC, BMF, H2BC4, LCN2, AGFG1, ACKR2, MTA1, SPAM1, ZCCHC4, IRF9, EIF4B, ACTN4, KRT8, FOXK1, PPIA, TEAD2, PRKD1, HELLS, RBFOX1, HOXB7, CSMD3, SEMA3F, CCR3, BST2, H2BC5,
BUB3, ERCC2, HDGFL1, GABPB1, RIOK1, RHOG, FNDC3B, ELANE, BID, HPSE, XRCC3, SIAH1, SLC40A1, CD3G, RPLP0, NKX3-1, MAZ, ALOX5, RBL2, LPCAT3, DYRK1B, TSPAN8, CEACAM8, FZD2, APLN,
NKX2-1, FCER1G, RAD51C, LMNB2, SETMAR, F2R, CDC45, SEPTIN9, HOXB13, MARK2, AJAP1, HRK, ITGA1, CBX2, CAMK2G, DKC1, KPNA2, HDAC5, LTBR, MKNK2, RARB, TKT, RAB7A, TRAF3, NUBP2,
WNT3, CD99L2, CDT1, PLAT, EIF3H, TOP2B, FOXN1, MAOB, AHCY, PLOD1, PRL, CLDN3, TPCN1, DCLK1, BHLHE40, STK26, CIP2A, OIP5, HOXA11, SRSF10, CNTF, HIC1, PBX3, D2HGDH, PAX5,
BMPR1B, TOMM20, FCGRT, ELAVL3, S1PR2, H3C14, PHF20, CHMP2A, TTYH1, PUS7, RAP2A, PROK2, NSUN6, KCNH2, APOA1, TPBG, SRSF7, BAG1, EPHB1, RAB31, U2AF1, TOPBP1, STAT4, CBX3, CSN3,
HOXC10, CD59, RAP1B, MFN1, PLXDC1, TNFRSF19, PHF19, TPI1, IKZF1, PDK3, NFAT5, SGK3, ALOX15, MS4A4A, TOP1MT, DPP4, CDH13, AMOTL1, PREX1, PCBP1, CBX8, KRT5, NOVA1, COL4A2, FOXD3,
IFIT1, TRPC5, CEL, MBNL1, PTPRT, H2BC11, PTCH2, RPL13A, AGGF1, RNF43, LSM2, VAV2, ACO2, ACO1, KCNMA1, SULF2, FOXR2, MT1E, AQP1, ABCC2, ESRP1, SP3, SOX5, RPA2, CEP55,
GFI1, TRMT6, VMP1, RAB22A, PER2, SRPK1, DUSP4, GABARAP, SIGLEC7, YES1, ZBTB16, CCR6, ATRIP, SIGLEC10, ZHX1, TRRAP, PFN1, CDC37, OLR1, NR4A2, DNM2, RPS11, TRIP13, STAB1, KCNJ10,
DKK2, SEMA4D, SLC29A1, NOX1, MAU2, UBC, SERPINH1, TGFBR3, TNRC6A, MZF1, CHD7, MPO, KIF2C, CD5, SMC1A, TNS3, FABP3, CD7, DNMT3L, HNF1A, RAD18, GCLC, CRBN, HILPDA, PIK3R5,
RNF8, ACKR4, RBM8A, ARHGAP35, MUTYH, EPHA5, PIK3C2G, FLNB, CIITA, RAG2, CAB39, AMOTL2, MMP10, FANCA, TRAF4, LILRB4, CASP10, HAO1, SIAH2, ARHGEF2, MACF1, TKTL2, INPPL1, ACHE, S1PR3,
CPEB4, DLGAP5, CBX4, KRT14, WIPF1, H2BC1, APLNR, COL6A3, S100A6, A2M, COPS6, SCAP, BICC1, GADD45B, DAPK2, FOXO6, NEDD4L, PRMT7, PTGES, IDH3A, CS, PROX1, ATG101, NTF3, CDKN2D,
PPP2CA, NBR1, ACAN, DPYSL2, SIRT5, GAS1, MAD2L1, FHIT, NKRF, FDFT1, SFN, CLTC, TIMD4, H2BC3, MUC4, EMP1, OTUB1, AFF1, DDB1, AMFR, MGAT5, SDHAF2, TRIM25, FZD5, ARID2,
ALDOC, TRIM44, SENP1, NEUROD2, PRDX4, ASGR1, TYMP, KDM4D, GREM1, CUL4A, LAMA4, TFAP2C, RHOQ, PPP1R13L, MAGEC2, CD93, RING1, HMGB3, SLC31A1, XAF1, HEMK2, PABPN1, EPHB6, MACROH2A1, H2BC17,
CLSPN, CTBP2, INPP5D, ANK1, CPT1C, TTR, ERO1A, PPIF, PRNP, RNF168, H2BC18, COL5A2, HOXB3, ADM, MTSS1, ELOVL2, H2BC14, EGR2, BIN1, SDHD, POLL, PLXNA1, INSC, PMS1, NCK1,
INPP4B, ATOH1, PHB2, RBBP5, PTGFRN, SOX7, PRMT2, CAMTA1, UBE3A, PHF3, DEK, LY75-CD302, ARHGEF7, CDH3, ABCC4, PTPRK, CLDN6, ARID1B, CRKL, LY75, SOX8, PTTG2, RYK, EIF5A2, KANSL3,
WNT6, UPF1, ROR1, KPNA4, CDCP1, TRAF1, MEX3A, HDAC10, ATG4C, GLIS2, ADAMTS1, FKBP9, STING1, GRN, LMO2, FDX1, SNRPB, RAG1, H2BC9, ZFHX4, TRIP6, EZH1, PRPS1, PLK3, TACC2,
LRPPRC, CNOT1, KIR2DL4, FZD8, SLC27A3, AKR1C3, TFE3, TAGLN2, DIAPH3, SIGLEC9, SOX3, MEOX2, TRPA1, PTPN14, CIB1, POLI, ST8SIA1, FOXQ1, ZBTB18, MOG, PLA2G4A, RNASE1, ESRRA, HGS, CUL2,
CBS, USP3, DVL3, DFFA, MME, PAX8, LRP2, EDNRA, DCBLD2, VASN, H2BC13, HOXA13, LAMB1, EPGN, ATAD2, FOXP2, GNAS, PCDH9, TUBB2A, CHIT1, LTA, H2BC15, NUP98, PLP2, IGFBP6,
DAB2IP, PKMYT1, IL4I1, SERBP1, SOCS6, DDX17, MLANA, CCL11, HNRNPU, HNRNPM, LOXL1, TNK2, GCLM, H2BW2, YWHAG, UBR5, CD300C, IGFBP4, PTPN6, CHD1, DIRAS3, ATG9B, PGAM4, CDC7, SPARCL1,
SRGN, ST6GALNAC5, OGDH, EIF3C, DGAT1, TREM1, SOCS5, EPRS1, HOXA3, NHEJ1, USF1, CDX2, C3, VDAC2, MELTF, H2BW1, NR1D1, SH3GLB1, KCNN3, DAB2, AASDH, NCAPG, PIAS1, XCR1, TENM1,
TNS4, ACVR1B, KIR2DL1, NTS, BBOX1, STIM2, IRF2, PAK5, DDB2, APOB, ESPL1, NR2F1, CRYAB, FGR, WNT11, ELOVL5, UBE2K, PTPRJ, HOXC6, BEX2, SBF2, CCT6A, AKAP12, STN1, POLB,
CORO1C, MCM6, MAOA, EMP2, LRRFIP1, MRC2, LIG3, MCM4, TRMT61A, BMPR1A, ITGA9, ITGAL, DAAM1, CLEC7A, FIS1, RHO, MCM5, BCLAF1, ADCY10, PRKD2, GNA11, GABBR2, EGFL7, FPR2, NLK,
SEC62, XRCC2, TXN2, CLEC9A, RPS20, CUX1, TSC1, TRAF2, MAP2K7, PTPN12, PARG, AOC3, ASL, OGG1, RBBP7, TRPC3, SPRY4, HMGCS1, WAS, KIF5B, RAD9A, SFRP4, COL6A1, PLXND1, KCNH1,
CREB3, PAX2, PTPRS, MYH9, YWHAE, BAP1, FSTL1, SMG1, PEG3, NKTR, SMARCAL1, AFDN, TMIGD2, MCU, GRIA1, SERPINE2, PDIA6, ANLN, ESRRB, TPD52, NDRG4, AZIN1, HOXD9, ENDOG, ANO1,
HOXA2, CYP1A1, RAD51AP1, LANCL2, IFNAR2, BCL2L13, NRCAM, PPIB, CD58, ATP2C1, ABCG1, PBX1, CAMK4, SRSF6, ITGA2B, CIC, TRIM59, HHLA2, DAPK3, SYN1, FLNC, CD37, ACTA2, CCN3, CD52,
TP53BP2, VCP, LAMC2, USP44, CAMKMT, ALPP, ADGRD1, ADORA3, F13A1, TNFRSF1B, CUL5, NECTIN3, KIF18A, CD79A, BAIAP2L1, TIMP4, PFKFB1, CCT3, ACSL3, BEX1, PRDX2, MCM10, P2RY2, NR1I2, CFTR,
NSD3, PSAP, HOXB2, OAS1, MALT1, QPRT, MAX, SERPINA1, MARK4, CDK20, ASF1B, TGIF2, NFYA, PDHB, NSUN7, GAB2, RBFOX2, MAP2K2, LGALS8, CLEC12A, SRSF9, GSDMA, NACC2, WNT4, PPP1R12C,
TJP2, BTN3A1, PRKCE, SPRY1, CLDN18, UNC5B, MAPK4, MEN1, PDCD10, SCO2, TIPARP, PPP2R2A, HMBS, PFKL, BECN2, SALL1, HDAC7, DGKZ, UBE2T, AKR1C1, CCNG1, MARCHF8, RELN, KLK6, MMP8,
ITIH4, MCM3, HLA-F, RUNX1T1, FAT4, GAD1, LASP1, PRMT8, NSUN4, CCR10, HLA-DPA1, TCP1, GOLGA2, SMARCA1, GZMM, CBX6, BRMS1L, TNFSF18, PACC1, RAD51D, HHIP, ATP5F1A, ZSCAN1, ETV5, GTPBP4,
RRAGC, SEMA3E, RPL22, GALC, PTK6, KDM3B, SH3PXD2A, ZIC1, WASF2, SART1, SOX15, CCNT1, LAP3, GOT1, NPC1, CAMK2A, MYOG, SLC38A1, ADAM8, TOM1, TBX2, GRM3, TERF2, NUDT1, BMPR2,
ADD3, GLDC, TANK, ANXA6, FAM131B, NME1, VASH1, KDM1B, CDCA8, LRRK2, DKK4, CRABP2, TFDP1, ZFP36, SART3, PCLAF, SEC61A1, SPTA1, UBA1, TUBB, NEUROG1, IL2RB, ORAI3, CHGA, POMC,
ATP4A, NUTM1, TRPV6, PAF1, ADRB2, CXADR, GRB10, TARBP2, XPA, BMP1, KPNB1, AQP7, BIRC6, MFF, ATP12A, STX17, PRRC2A, ABL2, MAP3K11, ACKR1, KAT8, VAMP8, ADGRB3, APOBEC3B, DUOX1,
SUCO, CLDN4, SLC49A4, KNL1, CRY1, WWP2, KIFC1, SEMA7A, PPP3R1, ING1, HNF1B, RFC2, CD79B, ATP5F1B, CTRB1, SMARCC1, PRAME, RIOK2, CTRB2, COPZ1, PRODH, PLIN2, TRIM22, STEAP2, ATG4D,
CSNK1E, STK3, TRIM17, RACGAP1, MLH3, SPRED2, MMP15, G3BP2, CA2, SNAP25, KMT2E, TNFRSF6B, NEO1, SLAMF7, PRR5, AFF4, FZD10, CKAP5, HNRNPF, AURKC, TNS2, RYR2, CAD, TNFSF13B, ING5,
VANGL1, RAP2B, SOX18, NCAN, CDK3, LRRC15, NKD1, BAD, SHC3, GBP2, CBX5, ANK3, PTGER1, BATF, GART, EDIL3, NUF2, TNFRSF10C, CRP, GZMK, SLC11A2, HTRA2, HNRNPH2, PIEZO1, GRM1

Gene list: Glioblastoma
